Organism: Homo sapiens
Source: Harmonizome dataset Pathway Commons Protein-Protein Interactions
Set type: interacting protein
Association: protein-protein associations from low-throughput or high-throughput protein-protein interaction data
Measurement: association by data aggregation

Genes (881):
AAK1, ABCD3, ACACA, ACOX1, ACTA2, ACTB, ACTBL2, ACTC1, ACTG2, ACTN1, ACTN4, ACTR2, ACTR3, ADAR, AGO1, AGO2, AHCY, AHNAK, AIFM1, AIMP1, AIMP2, AKAP8, ALB, ALDH3A2, ALKBH7,
ALYREF, AMPD1, ANP32A, ANXA1, ANXA2, AP2A1, AP2B1, AP2M1, APP, ARFGEF2, ARG1, ARSB, ASAH1, ATAD3A, ATAD3B, ATG3, ATG4B, ATG7, ATP1A2, ATP2A2, ATP5F1A, ATP5F1B, ATP9A, ATXN2L, AURKA,
AURKB, AZI2, BAG4, BCAP31, BCAS2, BCKDHA, BCLAF1, BMP2K, BRI3BP, BRIX1, BUB3, C18orf32, C1QBP, C8orf33, CAD, CALCOCO2, CALR, CAMK1D, CAMK2D, CAMK2G, CAMKK2, CAND1, CAPRIN1, CAPZB, CAT,
CAVIN1, CBR3, CBS, CCT2, CCT3, CCT4, CCT6A, CCT7, CDC5L, CDK3, CHD4, CHLSN, CHMP2A, CKAP4, CKB, CLTC, CLTCL1, CNN3, COA6, COPA, COPB1, COPB2, COPE, COPS5, COXFA4,
CPSF1, CPSF6, CSE1L, CSNK2A1, CSTB, CTPS1, CTPS2, CTSA, CUL1, CUL3, DAP3, DARS1, DAZAP1, DBN1, DCD, DDB1, DDOST, DDR1, DDX1, DDX17, DDX18, DDX20, DDX21, DDX24, DDX27,
DDX39A, DDX3X, DDX3Y, DDX47, DDX5, DDX50, DDX54, DDX6, DECR1, DEK, DGAT2L7P, DHX15, DHX30, DHX36, DHX57, DHX9, DICER1, DIMT1, DKC1, DLAT, DLST, DLX4, DNAAF4, DNAH2, DNAJA1,
DNAJB11, DNAJC10, DNAJC13, DSC1, DSG1, DSP, DUT, DYNC1H1, DYNC1I2, DYNC1LI1, DYNC1LI2, DYNC2H1, DYNLL1, EBNA1BP2, ECPAS, EEF1A1, EEF1A1P5, EEF1A2, EEF1B2, EEF1D, EEF1G, EEF2, EFTUD2, EIF1AX, EIF2B4,
EIF3A, EIF3B, EIF3C, EIF3D, EIF3E, EIF3G, EIF3H, EIF3I, EIF3L, EIF4A1, EIF4A3, EIF4G1, EIF4G3, EIF5A, EIF6, ELAVL1, EMD, ENO1, ENO2, EP400, EPB41L5, EPPK1, EPRS1, ESR1, EWSR1,
EXOSC1, EXOSC10, EXOSC2, EXOSC4, EXOSC9, EZR, FAM120A, FASN, FAU, FBL, FBXO22, FER, FLCN, FLG2, FLII, FLNA, FLNB, FMR1, FNIP1, FTSJ3, FUS, FXR1, FXR2, G3BP1, G3BP2,
GABARAP, GABARAPL2, GAK, GANAB, GAPDH, GAR1, GCN1, GEMIN2, GEMIN4, GEMIN5, GFAP, GLA, GLYR1, GMPPA, GNB1, GNB2, GNB4, GNL2, GNL3, GOLGA2, GOLGB1, GPC4, GPC6, GPRC5A, GRPEL1,
GRSF1, GRWD1, GSK3A, GSK3B, GSN, GSTP1, GTF2I, GTF3C1, GTF3C4, GTPBP4, GYS1, H1-0, H1-10, H1-2, H2AC12, H2AC13, H2AC14, H2AC19, H2AC20, H2AC25, H2AC4, H2AC6, H2AC7, H2AJ, H2AX,
H2AZ2, H2BC11, H2BC12, H2BC12L, H2BC13, H2BC14, H2BC15, H2BC17, H2BC18, H2BC21, H2BC26, H2BC3, H2BC5, H2BC7, H2BC9, H3-3A, H3-4, H3C15, H3C2, H4C6, HACD3, HADHA, HADHB, HAT1, HDAC1,
HDAC2, HDAC6, HERC5, HLA-B, HMGB1, HNF4A, HNRNPA0, HNRNPA1, HNRNPA1L2, HNRNPA2B1, HNRNPA3, HNRNPAB, HNRNPC, HNRNPD, HNRNPDL, HNRNPF, HNRNPH1, HNRNPH2, HNRNPH3, HNRNPK, HNRNPL, HNRNPM, HNRNPR, HNRNPU, HNRNPUL1,
HP1BP3, HPRT1, HRNR, HSD17B10, HSD17B4, HSDL2, HSP90AA1, HSP90AA2P, HSP90AB1, HSP90B1, HSPA1B, HSPA1L, HSPA4, HSPA5, HSPA6, HSPA7, HSPA8, HSPA9, HSPB1, HSPD1, HSPE1, HSPH1, IARS1, IDS, IFNGR2,
IGF2BP1, IGF2BP2, IGF2BP3, IKBKE, ILF2, ILF3, IMMT, INTS1, IPO5, IPO7, IQGAP1, JUP, KARS1, KBTBD6, KCNH2, KEAP1, KHDRBS1, KHSRP, KPNB1, KRT1, KRT10, KRT13, KRT14, KRT15, KRT16,
KRT17, KRT18, KRT19, KRT2, KRT24, KRT4, KRT5, KRT6A, KRT6B, KRT6C, KRT7, KRT71, KRT75, KRT77, KRT78, KRT8, KRT80, KRT9, KTN1, KYAT3, LACTB, LAMB2, LARP1, LARP4, LARP4B,
LARS1, LAS1L, LDHA, LDHB, LGALS3BP, LGALS7B, LGMN, LIMA1, LLGL1, LRIF1, LSM2, LUC7L3, LUZP2, LYAR, LYZ, M6PR, MAP1B, MAP3K1, MAP3K11, MAPK14, MAPK8, MAPKAPK2, MARK2, MARK3, MARK4,
MARS1, MATR3, MCCC1, MCCC2, MCF2L, MCM3, MDH2, MDN1, MELK, MIDEAS, MIF, MKI67, MLEC, MOV10, MPP2, MRE11, MRPS9, MSH6, MTDH, MTHFD1, MTREX, MVP, MYBBP1A, MYH14, MYH9,
MYL6, MYL6B, MYO1B, MYO1C, MYO6, NAP1L1, NAT10, NCCRP1, NCOA7, NEDD4, NEK9, NFIA, NIP7, NIPSNAP1, NIPSNAP2, NKRF, NKX3-1, NONO, NOP2, NOP56, NOP58, NPM1, NQO2, NSMAF, NSUN2,
NUAK1, NUCLEOLIN, NUDT1, NUDT16L1, NUDT21, NUMA1, NUP153, NUP210, NUP88, NXF1, OPTN, PABPC1, PABPC3, PABPC4, PAK1IP1, PAN2, PARP1, PCBD1, PCBP1, PCBP2, PCCA, PCCB, PCMT1, PDHB, PDIA4,
PDIA6, PDPK1, PDXK, PELP1, PFN1, PGAM5, PHB1, PHB2, PIGK, PIM1, PINX1, PKM, PKN1, PKN2, PLEC, PLOD1, PLRG1, POF1B, POFUT2, POLR1A, POLR1C, POP1, POTEE, POTEF, PPA1,
PPIA, PPL, PPP1CA, PPP1CC, PPP2CA, PPP2R1A, PPP2R2B, PRDX1, PRDX2, PRDX3, PRDX4, PRH2, PRKAA1, PRKAA2, PRKAB1, PRKAB2, PRKACA, PRKAG1, PRKAG2, PRKCA, PRKCD, PRKCI, PRKCSH, PRKCZ, PRKDC,
PRKRA, PRMT1, PRMT5, PRP4K, PRPF19, PRPF40A, PRPF6, PRPF8, PSIP1, PSMA2, PSMA4, PSMA6, PSMA7, PSMB1, PSMB4, PSMC1, PSMC2, PSMC3, PSMC4, PSMC5, PSMC6, PSMD1, PSMD11, PSMD12, PSMD13,
PSMD2, PSMD3, PSMD4, PSME3, PSTPIP1, PTBP1, PTK2B, PUF60, PWP1, QARS, RAB3GAP2, RACK1, RAN, RANBP2, RANBP6, RANGAP1, RARS1, RBBP4, RBBP7, RBM14, RBM25, RBM28, RBM39, RBM4, RBMX,
RBMXL2, RCBTB1, RCN2, RDX, RFC5, RIF1, RNMT, RO60, RPF2, RPL10, RPL10A, RPL10L, RPL11, RPL12, RPL13, RPL13A, RPL13AP3, RPL14, RPL15, RPL17, RPL18, RPL18A, RPL19, RPL21, RPL22,
RPL23, RPL23A, RPL24, RPL26, RPL26L1, RPL27, RPL27A, RPL28, RPL29, RPL3, RPL30, RPL31, RPL32, RPL34, RPL35, RPL35A, RPL36, RPL36A, RPL36AL, RPL38, RPL4, RPL5, RPL6, RPL7, RPL7A,
RPL7L1, RPL8, RPLP0, RPLP1, RPLP2, RPN1, RPN2, RPS10, RPS11, RPS12, RPS13, RPS14, RPS15A, RPS16, RPS17, RPS18, RPS19, RPS2, RPS20, RPS21, RPS23, RPS24, RPS25, RPS26, RPS27,
RPS27A, RPS27L, RPS28, RPS29, RPS3, RPS3A, RPS4X, RPS5, RPS6, RPS6KA1, RPS6KA3, RPS6KA4, RPS6KA6, RPS7, RPS8, RPS9, RPSA, RRBP1, RRP1, RRP12, RRP1B, RRS1, RSL1D1, RTCB, RUVBL1,
RUVBL2, S100A7, S100A8, S100A9, SART3, SCYL2, SDHA, SDHB, SEC11A, SEC11C, SEC23A, SEC23B, SEC24A, SEC24B, SEC24C, SEC61B, SERBP1, SERPINB4, SF3A1, SF3B1, SF3B2, SF3B3, SF3B4, SFN, SFPQ,
SGPL1, SHOC2, SIK2, SIK3, SLC25A3, SLC25A5, SLC25A6, SLK, SMARCB1, SMC4, SNRNP200, SNRNP70, SNRPA, SNRPB, SNRPC, SNRPD1, SNRPD2, SNRPD3, SNRPE, SNRPG, SNU13, SPCS1, SPCS2, SPCS3, SPR,
SPTAN1, SPTBN1, SQSTM1, SRP14, SRP9, SRPK1, SRPK2, SRRM1, SRRM2, SRSF1, SRSF10, SRSF2, SRSF3, SRSF4, SRSF5, SRSF6, SRSF7, SSB, SSBP1, SSR4, STAU1, STBD1, STK10, STK3, STK4,
STOML2, STRAP, SUB1, SUPT16H, SURF4, SYK, SYNCRIP, SYNE1, TAF1, TAF15, TANK, TBC1D15, TBK1, TBKBP1, TBL2, TCOF1, TCP1, TECR, TEFM, TEX10, TF, TFG, TFRC, TGM3, THEM6,
THOC6, THRAP3, TIA1, TIAL1, TIMM50, TMED10, TMED2, TMED9, TMEM160, TNIK, TNK1, TNK2, TNPO1, TNRC6B, TOP1, TOP2A, TOP2B, TP53, TP53BP1, TPI1, TPR, TRA2A, TRAP1, TRIM28, TRIP12,
TSR1, TSR2, TUBA1A, TUBA1B, TUBA1C, TUBA4A, TUBB, TUBB1, TUBB2A, TUBB4B, TUBGCP3, TUFM, TXN, U2AF1, U2AF2, U2SURP, UBA52, UBAP2L, UBB, UBC, UBL4A, UBTF, ULK3, UNC45A, UNC80,
UPF1, UTP3, VCP, VHL, VIM, VPS13D, WBP2, WDFY3, WDR18, WDR36, WDR77, XPO1, XRCC5, XRCC6, XRN2, YAE1, YBEY, YBX1, YBX3, YTHDC2, YTHDF2, YWHAE, YWHAG, YWHAQ, YWHAZ,
ZC3H4, ZC3HAV1L, ZNF326, ZNF346, ZNF510, ZNF512B

Gene set: RPL37A
ribosomal protein L37a. Ribosomes, the organelles that catalyze protein synthesis, consist of a small 40S subunit and a large 60S subunit. Together these subunits are composed of 4 RNA species and approximately 80 structurally distinct proteins. This gene encodes a ribosomal protein that is a component of the 60S subunit. The protein belongs to the L37AE family of ribosomal proteins. It is located in the cytoplasm. The protein contains a C4-type zinc finger-like domain. As is typical for genes encoding ribosomal proteins, there are multiple processed pseudogenes of this gene dispersed through the genome. [provided by RefSeq, Jul 2008] (NCBI Entrez Gene Database, 6168)
Link: http://www.ncbi.nlm.nih.gov/gene/6168
